# TCF7L1 (transcription factor 7 like 1) (part 1 of 5)

Organism: Homo sapiens
Source: GTRD 20.06
Method: at least one ChIP-seq meta-cluster of the factor in the promoter, -1000 to +100 bp from the transcription start site

Bound genes (13491):
A2M-AS1, AAAS, AACS, AADACP1, AADAT, AAGAB, AAK1, AAMDC, AANAT, AARS1, AARS2, AARSD1, AASDH, AASDHPPT, AASS, AATF, ABCA15P, ABCA17P, ABCA2, ABCA3, ABCA5, ABCA7, ABCA9, ABCB4, ABCB7,
ABCB8, ABCC1, ABCC2, ABCC3, ABCC4, ABCC8, ABCD1, ABCD3, ABCD4, ABCE1, ABCF1, ABCG1, ABHD10, ABHD11, ABHD12, ABHD12B, ABHD13, ABHD14A, ABHD14A-ACY1, ABHD14B, ABHD16A, ABHD17A, ABHD17B, ABHD17C, ABHD18,
ABHD2, ABHD3, ABHD5, ABHD6, ABI2, ABITRAM, ABL1, ABL2, ABLIM1, ABLIM2, ABLIM3, ABO, ABR, ABRAXAS2, ABTB1, ABTB2, ABTB3, AC002128.1, AC002310.2, AC002310.4, AC002456.1, AC002470.1, AC003070.1, AC003101.2, AC003102.1,
AC004156.1, AC004253.2, AC004771.3, AC004803.1, AC004825.2, AC004839.2, AC004882.2, AC004895.1, AC005229.4, AC005256.1, AC005288.1, AC005332.1, AC005332.4, AC005342.1, AC005379.1, AC005520.5, AC005614.1, AC005696.1, AC005746.2, AC005779.2, AC005785.1, AC005786.2, AC005828.3, AC005920.1, AC006449.6,
AC006483.2, AC006511.4, AC006566.1, AC007405.3, AC007656.2, AC007731.3, AC007834.1, AC007881.3, AC007906.1, AC008115.1, AC008406.3, AC008438.2, AC008641.1, AC008686.1, AC008734.2, AC008735.2, AC008738.1, AC008750.5, AC008763.1, AC008764.6, AC008897.2, AC009041.1, AC009065.1, AC009088.3, AC009093.4,
AC009097.2, AC009102.1, AC009126.1, AC009133.2, AC009133.4, AC009163.7, AC009309.1, AC009487.1, AC009487.3, AC009570.1, AC009720.1, AC009812.1, AC009961.1, AC010198.1, AC010201.1, AC010223.1, AC010271.2, AC010319.3, AC010327.5, AC010333.3, AC010336.1, AC010451.1, AC010487.3, AC010504.1, AC010654.1,
AC010735.2, AC010761.2, AC010761.6, AC010894.3, AC010907.1, AC010913.1, AC010976.1, AC010980.1, AC010997.2, AC010997.3, AC010997.5, AC011445.1, AC011445.2, AC011466.1, AC011484.1, AC011601.1, AC011815.1, AC011815.2, AC012150.1, AC012313.7, AC012313.9, AC012358.3, AC012363.1, AC012676.3, AC013356.3,
AC013394.1, AC013472.2, AC013565.3, AC013726.1, AC013731.1, AC015726.2, AC015795.1, AC015802.4, AC015813.4, AC015912.3, AC016027.1, AC016405.2, AC016700.3, AC016773.1, AC016831.1, AC017083.1, AC017100.1, AC018653.1, AC018653.3, AC018685.1, AC019257.2, AC020659.2, AC020765.2, AC020910.5, AC020922.4,
AC020978.4, AC021016.3, AC021188.1, AC021491.1, AC021549.1, AC022007.1, AC022098.4, AC022113.1, AC022146.2, AC022182.1, AC022182.2, AC022364.1, AC022405.1, AC022509.3, AC022509.4, AC022613.2, AC022784.3, AC023137.1, AC023790.2, AC024267.6, AC024575.1, AC024651.2, AC025048.1, AC025262.1, AC025576.1,
AC025580.3, AC025754.1, AC026191.1, AC026202.3, AC026469.1, AC026471.5, AC026691.1, AC026803.2, AC026992.1, AC027031.2, AC027088.1, AC027088.2, AC027243.1, AC027243.2, AC027449.1, AC027682.6, AC027801.1, AC034102.3, AC034102.6, AC040170.1, AC040904.1, AC040914.1, AC040934.1, AC044849.1, AC048341.2,
AC051619.7, AC051649.1, AC053503.5, AC061961.1, AC062004.1, AC064801.1, AC064807.3, AC064836.3, AC067750.1, AC068014.1, AC068025.1, AC068112.1, AC068196.1, AC068205.2, AC068234.3, AC068389.2, AC068418.1, AC068473.5, AC068580.1, AC068790.6, AC068987.2, AC069148.1, AC069185.1, AC069285.2, AC069503.1,
AC073046.1, AC073050.1, AC073263.2, AC073314.1, AC073389.1, AC073508.3, AC073896.4, AC074032.1, AC074044.1, AC078802.1, AC078846.1, AC079174.1, AC079305.1, AC079305.3, AC079336.1, AC079447.1, AC079834.2, AC080013.5, AC080188.1, AC083806.3, AC083843.2, AC083880.1, AC084018.1, AC084018.2, AC084262.1,
AC084346.1, AC084809.1, AC084864.1, AC087239.1, AC087289.2, AC087289.5, AC087620.1, AC087623.2, AC087741.1, AC087752.3, AC090115.1, AC090409.1, AC090844.2, AC090970.2, AC091045.1, AC091212.1, AC091271.1, AC092112.1, AC092117.1, AC092119.3, AC092143.2, AC092171.4, AC092376.1, AC092468.1, AC092720.1,
AC092807.3, AC092944.1, AC093152.1, AC093459.1, AC093503.1, AC093512.1, AC093620.1, AC093702.1, AC093904.1, AC096920.1, AC097358.2, AC097372.1, AC097639.1, AC097724.1, AC098614.1, AC098828.2, AC098850.2, AC098934.4, AC099343.2, AC099811.5, AC100778.3, AC100791.1, AC100835.1, AC103564.1, AC103702.1,
AC103724.3, AC103925.1, AC103952.1, AC104123.1, AC104187.1, AC104564.3, AC104662.2, AC104695.4, AC104758.2, AC105020.6, AC105137.2, AC105206.1, AC105219.3, AC105935.1, AC106028.2, AC108002.1, AC108025.1, AC108142.1, AC108488.1, AC108676.1, AC110285.5, AC110285.6, AC110769.1, AC110769.2, AC112220.2,
AC112907.3, AC114271.1, AC114730.1, AC114956.1, AC114956.3, AC115989.1, AC116021.1, AC116036.2, AC116351.2, AC117394.2, AC118553.1, AC118755.2, AC119427.1, AC119677.1, AC120024.1, AC120498.9, AC121247.1, AC121338.2, AC121757.1, AC121761.2, AC123595.2, AC124067.4, AC124283.1, AC124861.1, AC125494.1,
AC126175.2, AC126177.3, AC126696.1, AC126763.1, AC126773.6, AC127029.2, AC128687.2, AC128709.1, AC130343.2, AC131212.1, AC131235.3, AC132872.1, AC133106.1, AC133550.3, AC133552.5, AC134043.2, AC134312.3, AC134349.1, AC134682.1, AC134772.1, AC135048.2, AC135048.3, AC135050.5, AC135178.4, AC137590.2,
AC137630.3, AC137932.3, AC138207.4, AC138466.1, AC139149.1, AC139530.1, AC142472.1, AC145285.3, AC145285.6, AC211433.2, AC211476.2, AC233280.1, AC233992.3, AC242426.2, AC242426.3, AC243571.2, AC243829.1, AC244453.2, AC244517.11, AC245052.1, AC254629.1, AC254633.1, ACAA1, ACAA2, ACACA,
ACACB, ACAD10, ACAD11, ACAD8, ACAD9, ACADM, ACADS, ACADSB, ACADVL, ACAP1, ACAP3, ACAT1, ACBD3, ACBD4, ACBD5, ACBD7, ACCS, ACER3, ACHE, ACKR2, ACKR5, ACLY, ACO2, ACOT11, ACOT13,
ACOT7, ACOT8, ACOT9, ACOX1, ACOX2, ACOX3, ACP2, ACP3, ACP6, ACP7, ACSBG1, ACSF2, ACSF3, ACSL1, ACSL3, ACSL5, ACSS2, ACTB, ACTG1, ACTG1P25, ACTL6A, ACTL6B, ACTL8, ACTN1, ACTN1-DT,
ACTN2, ACTN4, ACTR10, ACTR1A, ACTR2, ACTR3, ACTR3-AS1, ACTR3B, ACTR5, ACTR8, ACVR1, ACVR1B, ACVR1C, ACVR2B, ACVRL1, ACY1, ACY3, ACYP2, AD000671.3, ADA, ADAD2, ADAM10, ADAM11, ADAM15, ADAM17,
ADAM19, ADAM22, ADAM29, ADAM33, ADAM9, ADAMTS10, ADAMTS14, ADAMTS16, ADAMTS16-DT, ADAMTS17, ADAMTS18, ADAMTS19, ADAMTS7P4, ADAMTSL3, ADAMTSL4, ADAMTSL5, ADAP1, ADAP2, ADAR, ADAT1, ADAT2, ADCK1, ADCK2, ADCY2, ADCY3,
ADCY5, ADCY7, ADCY9, ADCYAP1R1, ADD1, ADD2, ADD3, ADD3-AS1, ADGRA1, ADGRA2, ADGRA3, ADGRA3P1, ADGRB1, ADGRB2, ADGRB3, ADGRE2, ADGRE5, ADGRF3, ADGRG1, ADGRG6, ADGRL1, ADGRL1-AS1, ADGRL3, ADH4, ADH5,
ADHFE1, ADIPOR1, ADIPOR2, ADIRF, ADK, ADM, ADM2, ADNP, ADNP-AS1, ADNP2, ADO, ADORA2A, ADPGK, ADPRM, ADPRS, ADRA1A, ADRA1B, ADRA1D, ADRA2A, ADRA2B, ADRA2C, ADRB1, ADRM1, ADSL, AEBP1,
AEBP2, AEN, AF111167.1, AF129408.1, AF213884.3, AF235103.1, AFAP1L1, AFAP1L2, AFDN, AFF1, AFG1L, AFG2A, AFG3L1P, AFG3L2, AFMID, AFTPH, AGA, AGAP1, AGAP2, AGAP2-AS1, AGAP3, AGBL5, AGBL5-AS1, AGFG2, AGK,
AGK-DT, AGL, AGO1, AGO2, AGO3, AGO4, AGPAT2, AGPAT3, AGPAT5, AGPS, AGPS-DT, AGRN, AGTR1, AGTRAP, AHCTF1, AHCY, AHCYL1, AHCYL2, AHDC1, AHI1, AHI1-DT, AHNAK, AHNAK2, AHRR, AHSA1,
AHSA2P, AIDA, AIF1L, AIFM1, AIG1, AIMP1, AIMP2, AIRIM, AJ003147.1, AJ003147.2, AJAP1, AJUBA, AK1, AK3, AK4, AK5, AK6, AK9, AKAP1, AKAP1-DT, AKAP12, AKAP2, AKAP5, AKAP6, AKAP7,
AKAP8, AKAP8L, AKAP9, AKIP1, AKIRIN1, AKIRIN2, AKNA, AKR1A1, AKR1B1, AKR1D1, AKR1E2, AKR7A2, AKT1, AKT2, AKT3, AKTIP, AL008718.2, AL020997.2, AL021878.2, AL021920.1, AL022313.2, AL022322.1, AL023803.3, AL023806.1, AL031432.3,
AL031665.2, AL031848.1, AL033384.1, AL033528.2, AL034428.1, AL034548.1, AL035404.2, AL035701.1, AL049597.2, AL049780.2, AL049796.1, AL049874.3, AL050403.2, AL096869.3, AL109614.1, AL109811.4, AL109945.1, AL109976.1, AL117335.1, AL118522.1, AL118558.3, AL121906.1, AL121929.1, AL121944.1, AL132642.1,
AL132712.1, AL132801.1, AL133255.1, AL133279.3, AL133396.2, AL133551.1, AL135905.1, AL136131.2, AL136131.3, AL136301.1, AL136309.4, AL136982.7, AL137009.1, AL137060.3, AL137798.1, AL137802.2, AL137856.1, AL138760.1, AL138762.1, AL138831.2, AL138918.1, AL138966.2, AL138995.1, AL139035.1, AL139099.4,
AL139246.5, AL139286.2, AL139384.2, AL139412.1, AL157400.5, AL157888.1, AL157904.1, AL158152.2, AL158211.3, AL160291.1, AL160313.1, AL160411.1, AL161668.1, AL161729.1, AL161756.1, AL161772.1, AL161785.3, AL161937.1, AL162171.1, AL162258.2, AL162311.3, AL162412.1, AL162497.1, AL162713.1, AL163953.1,
AL353622.2, AL353708.1, AL353708.3, AL353732.1, AL353771.1, AL353801.3, AL353803.4, AL354892.1, AL355001.2, AL355075.4, AL355102.5, AL356310.1, AL356488.2, AL356859.1, AL357033.3, AL357078.1, AL357127.1, AL357140.2, AL357314.1, AL357500.1, AL358472.4, AL358473.1, AL358790.1, AL359397.1, AL359710.1,
AL359711.2, AL359878.1, AL360012.1, AL360182.2, AL365258.1, AL365436.2, AL390860.1, AL390866.1, AL391069.3, AL392046.1, AL392172.1, AL442128.2, AL445237.1, AL445584.2, AL445685.1, AL449423.1, AL450344.3, AL450992.1, AL451007.2, AL451042.1, AL512598.1, AL512604.3, AL513211.1, AL513327.1, AL590644.1,
AL590666.1, AL590666.3, AL590714.1, AL590822.1, AL592071.1, AL592166.1, AL592295.4, AL596094.1, AL606537.1, AL627171.1, AL645608.7, AL645608.8, AL645924.1, AL645939.4, AL645941.3, AL663074.1, AL669970.2, AL691403.2, AL691432.2, AL691482.3, AL731577.2, AL732314.6, ALAD, ALAS1, ALCAM,
ALDH16A1, ALDH18A1, ALDH1A2, ALDH1A3, ALDH1A3-AS1, ALDH1B1, ALDH1L1, ALDH1L2, ALDH3A1, ALDH3A2, ALDH3B1, ALDH4A1, ALDH5A1, ALDH6A1, ALDH7A1, ALDH9A1, ALDOA, ALG1, ALG10, ALG10B, ALG11, ALG1L2, ALG2, ALG3, ALG5,
ALG6, ALG8, ALG9, ALKBH1, ALKBH2, ALKBH3, ALKBH4, ALKBH5, ALKBH7, ALMS1, ALOX12, ALOX12B, ALOX15, ALOXE3, ALPL, ALS2, ALS2CL, ALX3, ALYREF, AMBRA1, AMD1, AMDHD1, AMDHD2, AMER3, AMFR,
AMIGO1, AMIGO2, AMMECR1, AMN1, AMN1-AS1, AMOTL1, AMOTL2, AMPD3, AMZ1, AMZ2, AMZ2P1, ANAPC1, ANAPC10, ANAPC11, ANAPC13, ANAPC15, ANAPC4, ANAPC5, ANG, ANGEL1, ANGEL2, ANGPTL6, ANHX, ANK1, ANK2,
ANK3, ANKEF1, ANKFY1, ANKH, ANKHD1, ANKHD1-DT, ANKHD1-EIF4EBP3, ANKIB1, ANKLE1, ANKLE2, ANKMY1, ANKMY2, ANKRA2, ANKRD10, ANKRD11, ANKRD11-AS2, ANKRD12, ANKRD13A, ANKRD13B, ANKRD13C, ANKRD13C-DT, ANKRD13D, ANKRD16, ANKRD17, ANKRD17-DT,
ANKRD19P, ANKRD20A3P, ANKRD23, ANKRD24, ANKRD27, ANKRD28, ANKRD29, ANKRD30BL, ANKRD31, ANKRD33B, ANKRD34A, ANKRD34C-AS1, ANKRD35, ANKRD36, ANKRD36B, ANKRD37, ANKRD39, ANKRD40, ANKRD42-DT, ANKRD44, ANKRD46, ANKRD49, ANKRD50, ANKRD52, ANKRD53,
ANKRD54, ANKRD55-AS1, ANKRD6, ANKRD60, ANKRD9, ANKS1A, ANKS1B, ANKS3, ANKS6, ANKZF1, ANO1, ANO10, ANO2, ANO4, ANO6, ANO7, ANO8, ANP32A, ANP32B, ANP32E, ANPEP, ANTKMT, ANTXR1, ANTXR2, ANXA1,
ANXA11, ANXA2, ANXA3, ANXA4, ANXA5, ANXA9, AOPEP, AOX1, AP000640.1, AP000721.2, AP000769.2, AP000892.1, AP000894.4, AP000911.1, AP000936.1, AP001020.1, AP001107.2, AP001160.2, AP001160.3, AP001178.1, AP001267.1, AP001267.2, AP001269.4, AP001437.1, AP001453.1,
AP001972.4, AP002433.1, AP002478.2, AP002770.1, AP003068.1, AP003086.1, AP003119.3, AP003419.2, AP003419.3, AP003555.1, AP003555.2, AP003680.1, AP003900.1, AP004609.1, AP004609.3, AP005329.3, AP006287.2, AP006621.1, AP1AR, AP1B1, AP1G1, AP1M1, AP1M2, AP1S3, AP2A2,
AP2M1, AP2S1, AP3B1, AP3B2, AP3D1, AP3M1, AP3M2, AP3S1, AP3S2, AP4B1, AP4M1, AP4S1, AP5B1, AP5M1, AP5S1, AP5Z1, APBA1, APBA2, APBA3, APBB1, APBB2, APBB3, APC, APC2, APCDD1,
APEX1, APH1B, API5, APIP, APLF, APLN, APLP2, APMAP, APOBEC3D, APOBEC3G, APOLD1, APOM, APOO, APOOL, APP, APP-DT, APPBP2, APPL1, APTX, AQP11, AQP3, AQP4, AQP5, AQR, ARAP1,
ARAP2, ARAP3, ARB2A, ARCN1, AREG, AREL1, ARF4, ARF5, ARFGAP2, ARFGAP3, ARFGEF1, ARFGEF1-DT, ARFGEF2, ARFGEF3, ARFIP1, ARFIP2, ARFRP1, ARG2, ARHGAP10, ARHGAP11A, ARHGAP11B-DT, ARHGAP17, ARHGAP18, ARHGAP19, ARHGAP19-SLIT1,
ARHGAP20, ARHGAP21, ARHGAP22, ARHGAP23, ARHGAP24, ARHGAP26, ARHGAP27, ARHGAP29, ARHGAP29-AS1, ARHGAP31, ARHGAP31-AS1, ARHGAP32, ARHGAP35, ARHGAP39, ARHGAP4, ARHGAP42, ARHGAP44, ARHGAP45, ARHGAP5, ARHGAP8, ARHGDIA, ARHGEF1, ARHGEF10L, ARHGEF12, ARHGEF17,
ARHGEF19, ARHGEF2, ARHGEF2-AS2, ARHGEF25, ARHGEF26, ARHGEF26-AS1, ARHGEF28, ARHGEF3, ARHGEF35, ARHGEF37, ARHGEF39, ARHGEF4, ARHGEF4-AS1, ARHGEF7, ARHGEF7-AS2, ARID1A, ARID1B, ARID2, ARID3A, ARID3B, ARID3C, ARID4A, ARID4B, ARID5B, ARIH1,
ARIH2, ARIH2OS, ARK2C, ARL1, ARL10, ARL14, ARL14EP, ARL15, ARL2, ARL2-SNX15, ARL2BP, ARL3, ARL4A, ARL4C, ARL5A, ARL6IP1, ARL6IP4, ARL6IP5, ARL6IP6, ARL8A, ARL8B, ARLN, ARMC1, ARMC10, ARMC5,
ARMC6, ARMH1, ARMH3, ARMH4, ARNT, ARNT2, ARNT2-DT, ARPC1A, ARPC1B, ARPC2, ARPC3, ARPC4, ARPC4-TTLL3, ARPC5, ARPC5L, ARPIN, ARPIN-AP3S2, ARPP19, ARPP21, ARRB1, ARRB2, ARRDC1, ARRDC1-AS1, ARRDC2, ARRDC3,
ARRDC3-AS1, ARSA, ARSB, ARSD, ARSG, ARSJ, ARSK, ART5, ARV1, ARVCF, ASAH1, ASAH2B, ASAP1, ASAP2, ASAP3, ASB1, ASB13, ASB16-AS1, ASB18, ASB6, ASB7, ASCC1, ASCC2, ASCC3, ASCL5,
ASF1A, ASF1B, ASH1L, ASH2L, ASIC1, ASIC2, ASL, ASNS, ASNSD1, ASPG, ASPHD1, ASPHD2, ASPM, ASPNAT, ASPSCR1, ASRGL1, ASS1, ASTL, ASTN2, ASXL1, ASXL2, ASXL3, ATAD2, ATAD2B, ATAD3A,
ATAD5, ATAT1, ATE1, ATF1, ATF2, ATF3, ATF4, ATF5, ATF6B, ATF7, ATF7-NPFF, ATF7IP, ATF7IP2, ATG10, ATG101, ATG12, ATG13, ATG16L1, ATG16L2, ATG3, ATG4B, ATG4C, ATG4D, ATG5, ATG9A,
ATG9B, ATIC, ATL1, ATL2, ATL3, ATM, ATMIN, ATN1, ATOH1, ATOH8, ATOSA, ATOX1, ATP10D, ATP11A, ATP11B, ATP13A1, ATP13A2, ATP13A3, ATP13A4, ATP1A1-AS1, ATP1B1, ATP1B3, ATP23, ATP2A2, ATP2A3,
ATP2B1, ATP2B1-AS1, ATP2B2, ATP2B4, ATP2C1, ATP5F1A, ATP5F1B, ATP5F1C, ATP5IF1, ATP5MC2, ATP5ME, ATP5MF, ATP5MF-PTCD1, ATP5MG, ATP5MJ, ATP5MK, ATP5PD, ATP5PDP1, ATP5PF, ATP5POP1, ATP6V0A1, ATP6V0A2, ATP6V0B, ATP6V0C, ATP6V0E2,
ATP6V1A, ATP6V1B1-AS1, ATP6V1B2, ATP6V1C1, ATP6V1C2, ATP6V1D, ATP6V1E1, ATP6V1E2, ATP6V1G1, ATP6V1H, ATP7A, ATP7B, ATP8B1, ATP8B1-AS1, ATP8B2, ATP9A, ATP9B, ATPAF1, ATPAF2, ATPSCKMT, ATR, ATRAID, ATRN, ATRNL1, ATXN1,
ATXN10, ATXN1L, ATXN2, ATXN2-AS, ATXN2L, ATXN3, ATXN7, ATXN7L1, ATXN7L2, ATXN7L3, ATXN7L3B, AUH, AUNIP, AUP1, AURKA, AURKAIP1, AURKB, AUTS2, AVEN, AVL9, AVPI1, AXIN1, AXIN2, AXL, AZI2,
AZIN1, AZIN2, B3GALNT1, B3GALNT2, B3GALT4, B3GALT5, B3GALT5-AS1, B3GALT6, B3GALT9, B3GAT1, B3GAT3, B3GLCT, B3GNT3, B3GNT4, B3GNT5, B3GNT7, B4GALNT1, B4GALNT4, B4GALT1, B4GALT2, B4GALT4, B4GALT5, B4GALT6, B4GALT7, B4GAT1,
B4GAT1-DT, B9D1, B9D2, BAALC, BABAM2, BACC1, BACE1, BACE1-AS, BACH2, BAD, BAG3, BAG5, BAG6, BAHCC1, BAHD1, BAIAP2, BAIAP2-DT, BAIAP2L1, BAIAP2L2, BAIAP3, BAK1, BAMBI, BANF1, BANK1, BANP,
BAP1, BARHL1, BARHL2, BARX2, BATF2, BATF3, BAX, BAZ1A, BAZ1A-AS1, BAZ1B, BAZ2A, BAZ2B, BBC3, BBLN, BBOF1, BBS10, BBS12, BBS2, BBS4, BBS9, BBX, BCAM, BCAN, BCAN-AS2, BCAP29,
BCAP31, BCAR1, BCAR3, BCAS3, BCAS4, BCAT2, BCCIP, BCDIN3D, BCDIN3D-AS1, BCKDK, BCL10, BCL11A, BCL2, BCL2L1, BCL2L11, BCL2L12, BCL2L13, BCL2L15, BCL3, BCL6, BCL6B, BCL7A, BCL7B, BCL7C, BCL9,
BCL9L, BCOR, BCR, BCRP8, BCS1L, BDH1, BDKRB2, BDNF, BDP1, BEAN1, BECN1, BEGAIN, BEND3, BEND4, BEND6, BEND7, BEST3, BET1L, BFSP1, BHLHA15, BHLHE23, BHLHE40, BHLHE41, BICD1, BICD2,
BICDL1, BICRA, BICRA-AS2, BICRAL, BID, BIK, BIN1, BIN3, BIRC2, BIRC3, BIRC5, BIVM, BKGD, BLCAP, BLM, BLMH, BLOC1S1, BLOC1S2, BLOC1S3, BLOC1S4, BLOC1S5, BLOC1S5-TXNDC5, BLTP1, BLTP2, BLTP3A,
BLVRA, BMAL1, BMF, BMI1, BMP1, BMP2K, BMP2K-DT, BMP4, BMP6, BMP8B, BMPR1A, BMPR2, BMS1, BMS1P4, BMS1P4-AGAP5, BNC1, BNC2, BNIP1, BNIP2, BNIP3, BNIP3L, BOC, BOD1L1, BOLA1, BOLA3,
BOLA3-DT, BOLL, BOP1, BORCS7, BORCS8, BPGM, BPHL, BPNT2, BPTF, BRAF, BRAP, BRAT1, BRCA2, BRCC3, BRD1, BRD10, BRD2, BRD3, BRD3OS, BRD4, BRD7, BRD7P2, BRD9, BRF1, BRF2,
BRI3, BRI3BP, BRINP3, BRINP3-DT, BRIX1, BRME1, BRMS1, BRMS1L, BROX, BRPF1, BRPF3, BRSK1, BRSK2, BRWD1, BRWD3, BSCL2, BSDC1, BSG, BSN, BSN-DT, BSPRY, BSX, BTAF1, BTBD1, BTBD10,
BTBD17, BTBD19, BTBD2, BTBD3, BTBD6, BTBD7, BTBD7P2, BTBD9, BTC, BTF3, BTF3L4, BTG1, BTG2, BTG2-DT, BTG3, BTG4, BTN2A2, BTN2A3P, BTNL12P, BTNL9, BTRC, BUB1, BUD23, BUD31, BX255925.1,
BX284668.6, BYSL, BZW1, BZW1-AS1, BZW2, C10orf88, C10orf95, C10orf95-AS1, C11orf24, C11orf58, C11orf65, C11orf68, C11orf71, C11orf97, C11orf98, C12orf43, C12orf56, C12orf60, C12orf75, C12orf76, C14orf119, C14orf39, C14orf93, C15orf40, C15orf61,
C15orf62, C16orf95, C16orf95-DT, C17orf113, C17orf58, C17orf67, C17orf75, C18orf32, C18orf54, C19orf25, C19orf33, C19orf38, C19orf44, C19orf47, C19orf48P, C19orf53, C19orf73, C19orf81, C1D, C1GALT1C1L, C1orf116, C1orf122, C1orf159, C1orf174, C1orf198,
C1orf21, C1orf21-DT, C1orf210, C1orf35, C1orf52, C1orf53, C1orf56, C1orf74, C1QBP, C1QL1, C1QL4, C1QTNF1, C1RL, C1RL-AS1, C2, C2-AS1, C21orf91, C22orf23, C22orf39, C22orf46P, C2CD2, C2CD2L, C2CD4A, C2CD4C, C2CD5,
C2orf15, C2orf42, C2orf68, C2orf69, C2orf72, C2orf76, C2orf92, C3orf18, C3orf38, C3orf52, C3orf70, C3orf80, C4orf36, C4orf46, C5orf24, C5orf34, C5orf63, C6orf120, C6orf132, C6orf47, C6orf52, C6orf89, C7orf25, C8G, C8orf33,
C8orf34, C8orf44, C8orf48, C8orf58, C8orf76, C8orf82, C8orf88, C9, C9orf163, C9orf40, C9orf85, CA10, CA11, CA13, CAAP1, CAB39, CAB39L, CABIN1, CABLES1, CABLES2, CABP1, CABP7, CABP7-DT, CACHD1, CACNA1D,
CACNA1E, CACNA1G-AS1, CACNA1H, CACNA2D2, CACNA2D3, CACNA2D4, CACNB1, CACNB2, CACNB3, CACNB4, CACNG2, CACNG4, CACNG5, CACNG6, CACNG7, CACNG8, CACTIN, CACUL1, CACYBP, CAD, CADM4, CADPS2, CAGE1, CALB2, CALCB,
CALCOCO1, CALCOCO2, CALCRL, CALHM2, CALM1, CALM2, CALM3, CALML4, CALN1, CALR, CALR3, CALU, CAMK1D, CAMK2D, CAMK2G, CAMK2N1, CAMK2N2, CAMK4, CAMKK1, CAMKK2, CAMKMT, CAMLG, CAMSAP1, CAMSAP2, CAMSAP3,
CAMTA1, CAMTA2, CANT1, CAP1, CAP2, CAPG, CAPN1, CAPN1-AS1, CAPN12, CAPN2, CAPN3, CAPN7, CAPN8, CAPNS1, CAPRIN1, CAPRIN2, CAPS2, CAPZA1, CAPZA2, CAPZB, CARD10, CARD8, CARF, CARHSP1, CARHSP1-DT,
CARM1, CARMIL2, CARNMT1, CARNS1, CARS1, CARS2, CASC11, CASC2, CASC3, CASD1, CASK, CASKIN1, CASKIN2, CASP2, CASP6, CASP7, CASP8, CASP8AP2, CASP9, CAST, CASTOR1, CASTOR3P, CASZ1, CATIP, CATIP-AS1,
CATSPER2P1, CATSPERD, CATSPERE, CATSPERQ, CATSPERT, CAV1, CAV2, CAV2-DT, CAVIN1, CBARP, CBFA2T2, CBFA2T3, CBFB, CBL, CBLC, CBLL1, CBLL1-AS1, CBLN1, CBLN3, CBR3-AS1, CBR4, CBX1, CBX2, CBX3, CBX3P2,
CBX4, CBX5, CBX6, CBX7, CBX8, CBY1, CC2D1A, CC2D1B, CC2D2B, CCAR1, CCAR2, CCBE1, CCDC102B, CCDC106, CCDC107, CCDC110, CCDC116, CCDC117, CCDC12, CCDC122, CCDC124, CCDC125, CCDC126, CCDC136, CCDC137,
CCDC14, CCDC148, CCDC149, CCDC150, CCDC159, CCDC170, CCDC171, CCDC174, CCDC175, CCDC180, CCDC183, CCDC186, CCDC187, CCDC190, CCDC191, CCDC192, CCDC194, CCDC22, CCDC24, CCDC28B, CCDC3, CCDC34, CCDC38, CCDC40, CCDC42,
CCDC43, CCDC47, CCDC51, CCDC57, CCDC59, CCDC6, CCDC60, CCDC61, CCDC62, CCDC63, CCDC66, CCDC69, CCDC7, CCDC71L, CCDC74A, CCDC77, CCDC78, CCDC82, CCDC83, CCDC85C, CCDC86, CCDC88A, CCDC88B, CCDC88C, CCDC88C-DT,
CCDC9, CCDC90B, CCDC91, CCDC92, CCDC92B, CCDC97, CCL28, CCM2, CCM2L, CCN1, CCN2, CCN5, CCNB1, CCNC, CCND1, CCND3, CCNE1, CCNE2, CCNG1, CCNG2, CCNH, CCNI, CCNI2, CCNJ, CCNJL,
CCNK, CCNL1, CCNO, CCNO-DT, CCNP, CCNT1, CCNT2, CCNY, CCPG1, CCR10, CCS, CCSAP, CCSER1, CCSER2, CCT2, CCT4, CCT5, CCT6B, CCT6P1, CCT6P3, CCT7, CCT8, CCZ1, CCZ1P1, CD101-AS1,
CD109, CD109-AS1, CD151, CD164, CD22, CD24, CD274, CD276, CD2AP, CD2BP2, CD300LG, CD320, CD44, CD44-DT, CD46, CD47, CD55, CD58, CD59, CD63, CD63-AS1, CD72, CD82, CD83, CD9,
CD99, CD99L2, CD99P1, CDADC1, CDC123, CDC14A, CDC14B, CDC16, CDC20, CDC20-DT, CDC20B, CDC25A, CDC25B, CDC27, CDC37, CDC40, CDC42, CDC42BPA, CDC42BPB, CDC42BPG, CDC42EP1, CDC42EP2, CDC42EP3, CDC42EP4, CDC42SE1,
CDC42SE2, CDC50A, CDC6, CDC7, CDC73, CDCA2, CDCA3, CDCA4, CDCA5, CDH18, CDH2, CDH23, CDH24, CDH26, CDH3, CDH3-AS1, CDH4, CDH7, CDHR2, CDHR3, CDIP1, CDIPT, CDIPTOSP, CDK1, CDK10,
CDK11A, CDK11B, CDK13, CDK14, CDK17, CDK18, CDK19, CDK2, CDK2AP1, CDK3, CDK4, CDK5, CDK5R1, CDK5R2, CDK5RAP1, CDK5RAP2, CDK5RAP3, CDK6, CDK6-AS1, CDK9, CDKL1, CDKL2, CDKL3, CDKN1A, CDKN1B,
CDKN1C, CDKN2A, CDKN2AIP, CDKN2B-AS1, CDKN2C, CDKN3, CDNF, CDON, CDPF1, CDR2, CDR2-DT, CDR2L, CDS1, CDS2, CDT1, CDV3, CDX1, CDYL, CDYL-AS1, CDYL2, CEACAM7, CEBPA, CEBPA-DT, CEBPB, CEBPB-AS1,
CEBPG, CEBPZ, CEBPZOS, CECR2, CELF1, CELF2, CELF4, CELF5, CELF6, CELSR1, CELSR2, CEMIP, CEMIP2, CENATAC, CEND1, CENPA, CENPB, CENPBD1P, CENPC, CENPE, CENPF, CENPH, CENPL, CENPM, CENPN,
CENPP, CENPQ, CENPS, CENPS-CORT, CENPT, CENPU, CENPV, CEP104, CEP112, CEP120, CEP126, CEP128, CEP131, CEP135, CEP152, CEP164, CEP170, CEP170B, CEP19, CEP192, CEP250, CEP290, CEP350, CEP41, CEP43,
CEP44, CEP55, CEP57, CEP57L1, CEP63, CEP68, CEP70, CEP72, CEP76, CEP78, CEP83, CEP83-DT, CEP89, CEP95, CEPT1, CERK, CERKL, CEROX1, CERS1, CERS2, CERS3, CERS4, CERT1, CES2, CES4A,
CETN3, CETN3-AS1, CFAP119, CFAP184, CFAP20, CFAP210, CFAP276, CFAP298, CFAP298-TCP10L, CFAP300, CFAP36, CFAP418-AS1, CFAP43, CFAP45, CFAP46, CFAP52, CFAP58, CFAP58-DT, CFAP68, CFAP69, CFAP74, CFAP77, CFAP97, CFAP99, CFDP1,
CFL1, CFL2, CFLAR, CFLAR-AS1, CFTR, CGB1, CGB2, CGB7, CGNL1, CGREF1, CGRRF1, CHAC1, CHAF1A, CHAF1B, CHAMP1, CHCHD10, CHCHD3, CHCHD6, CHCHD7, CHCT1, CHD1, CHD1L, CHD2, CHD3, CHD4,
CHD5, CHD6, CHD7, CHD8, CHD9, CHDH, CHEK1, CHEK2, CHERP, CHGA, CHIC2, CHID1, CHKA, CHKB, CHKB-CPT1B, CHKB-DT, CHLSN, CHML, CHMP1A, CHMP1B, CHMP3, CHMP4A, CHMP4B, CHMP4C, CHMP6,
CHMP7, CHN1, CHN2, CHP1, CHPF2, CHPT1, CHRAC1, CHRD, CHRDL2, CHRM3, CHRNA3, CHRNA4, CHRNA5, CHRNA7, CHRNE, CHROMR, CHST1, CHST10, CHST12, CHST15, CHST8, CHSY1, CHSY3, CHTF18, CHTF8,
CHTOP, CHUK, CIAO1, CIAO2A, CIAO2B, CIAO3, CIAPIN1, CIART, CIB1, CIB2, CIBAR1, CIBAR1-DT, CIC, CIDEB, CIDEC, CIDECP1, CILK1, CILP2, CIMIP2B, CIMIP2C, CIMIP5, CIMIP6, CINP, CIP2A, CIPC,
CIRBP, CIRSR, CISD1, CISD2, CISD3, CISH, CIT, CITED2, CIZ1, CKAP2, CKAP2-DT, CKAP2L, CKAP4, CKAP5, CKB, CKLF, CKLF-CMTM1, CKMT2-AS1, CKS1B, CKS2, CLASP1, CLASP2, CLASRP, CLBA1, CLCA4,
CLCF1, CLCN2, CLCN3, CLCN6, CLCN7, CLDN1, CLDN10, CLDN14-AS1, CLDN16, CLDN2, CLDN23, CLDN4, CLDN6, CLDN7, CLDND1, CLEC16A, CLEC2L, CLEC4OP, CLGN, CLHC1, CLIC1, CLIC3, CLIC4, CLIC5, CLINT1,
CLIP1, CLIP2, CLK1, CLK2, CLK3, CLMB, CLMN, CLN5, CLN6, CLN8, CLN8-AS1, CLNK, CLNS1A, CLOCK, CLP1, CLPB, CLPP, CLPSL2, CLPTM1, CLPTM1L, CLPX, CLSTN1, CLSTN3, CLTA, CLTB,
CLTC, CLTCL1, CLU, CLUH, CLUHP3, CLUL1, CLYBL, CMC1, CMC2, CMIP, CMPK1P2, CMPK2, CMTM2, CMTM3, CMTM4, CMTM6, CMTM7, CMTM8, CMTR2, CMYA5, CNBD2, CNBP, CNEP1R1, CNGA1, CNGA4,
CNIH1, CNIH2, CNIH3, CNKSR1, CNN1, CNN3, CNNM1, CNNM2, CNNM4, CNOT10, CNOT4, CNOT6, CNOT6L, CNOT8, CNOT9, CNP, CNPPD1, CNPY2, CNR1, CNTD1, CNTFR, CNTN4, CNTNAP2, CNTNAP3B, CNTNAP3C,
CNTRL, COA1, COA3, COA4, COA5, COA6, COA6-AS1, COA7, COA8, COASY, COBL, COBLL1, COCH, COG2, COG3, COG4, COG5, COG6, COG8, COIL, COL11A2, COL12A1, COL13A1, COL14A1, COL15A1,
COL16A1, COL1A1, COL23A1, COL25A1, COL25A1-DT, COL2A1, COL4A1, COL4A2, COL4A3, COL4A4, COL5A1, COL6A1, COL6A2, COL6A4P1, COL7A1, COL9A2, COL9A3, COLCA1, COLEC11, COLEC12, COLGALT1, COMMD1, COMMD10, COMMD2, COMMD3,
COMMD3-BMI1, COMMD4, COMMD5, COMMD6, COMMD7, COMMD8, COMT, COP1, COPA, COPB1, COPB2-DT, COPE, COPG1, COPG2, COPRS, COPS3, COPS4, COPS5, COPS6, COPS7A, COPS7B, COPS8, COPS8-DT, COPS9, COPZ1,
COPZ2, COQ10A, COQ10B, COQ2, COQ4, COQ5, COQ6, COQ7, COQ7-DT, COQ8B, COQ9, CORO1A, CORO1B, CORO1C, CORO2A, CORO6, CORO7, COSMOC, COTL1, COX10, COX10-DT, COX11, COX14, COX15, COX18,
COX20, COX4I1, COX5A, COX5B, COX6A1, COX6B1, COX6C, COX6CP7, COX7A2L, COXFA4, COXFA4L2, COXFA4L3, CPA4, CPAMD8, CPAP, CPB2-AS1, CPE, CPEB1, CPEB1-AS1, CPEB2, CPEB2-DT, CPEB3, CPEB4, CPLANE1, CPLANE2,
CPLX1, CPLX2, CPLX3, CPM, CPNE1, CPNE2, CPNE5, CPNE7, CPNE8, CPOX, CPPED1, CPSF1, CPSF3, CPSF4, CPSF6, CPSF7, CPT1A, CPT2, CPVL, CPXM2, CR2, CRABP2, CRACD, CRACDL, CRACR2A,
CRADD, CRAMP1, CRAT, CRB3, CRBN, CREB1, CREB3, CREB3L1, CREB3L4, CREB5, CREBBP, CREBRF, CREBZF, CREG1, CREG2, CRELD1, CRELD2, CREM, CRHR1, CRIM1, CRIM1-DT, CRIP2, CRIPT, CRIPTO, CRISPLD2,
CRK, CRKL, CRLF1, CRLF3, CRLS1, CRMP1, CROCCP2, CROCCP3, CRPPA-AS1, CRTAC1, CRTAP, CRTC1, CRTC3, CRTC3-AS1, CRX, CRY1, CRYBB2P1, CRYBG1, CRYBG2, CRYGD, CRYGS, CRYL1, CRYM, CRYZ, CRYZL1,
CRYZL2P, CRYZL2P-SEC16B, CS, CSAD, CSE1L-DT, CSF1, CSGALNACT2, CSGALNACT2-DT, CSHL1, CSK, CSKMT, CSMD3, CSNK1A1, CSNK1D, CSNK1E, CSNK1G1, CSNK1G2, CSNK1G3, CSNK2A2, CSNK2B, CSPG4, CSPG5, CSPP1, CSRP2, CSTB,
CSTF1, CSTPP1, CT62, CT66, CT75, CTBP1, CTBP1-DT, CTBP2, CTBS, CTC1, CTCF, CTDNEP1, CTDP1, CTDP1-DT, CTDSP1, CTDSP2, CTDSPL, CTDSPL2, CTF1, CTH, CTHRC1, CTIF, CTNNA1, CTNNA1-AS1, CTNNA2,
CTNNB1, CTNNBL1, CTNND1, CTNND2, CTPS1, CTRC, CTSA, CTSB, CTSC, CTSD, CTSH, CTSV, CTTN, CTTNBP2, CTU2, CU104787.1, CUEDC1, CUEDC2, CUL1, CUL2, CUL3, CUL4A, CUL7, CUL9, CUTA
